Kinase: MAPK8 (mitogen-activated protein kinase 8)
Species: Homo sapiens
Database: KEA3, PhosD.All library
Content: substrates predicted by PhosD

Predicted substrates (2573):
ATR, LBR, UBE2N, TRRAP, APLF, GTF2H1, UBE2B, STK40, PLEKHA4, PI4KB, RET, ATF7, HCK, E2F5, TRIP10, RUNX1, ZNF431, PRMT2, ROCK1, APLP1, SPIRE1, RBM38, LATS1, STAT1, SNRNP40,
PTPN13, RAPGEF6, TDRD9, UBE2Q1, ZBTB9, KSR1, NFKBIE, HTATSF1, KMT2A, SELENBP1, PLK3, SALL1, CEBPE, ARHGEF16, LRPPRC, TP53BP2, WDR20, KIF14, WWC1, ZBTB5, ZNF689, SRC, PLD2, ADH5, BCOR,
YAP1, CAMK2D, CBX1, CPEB1, ZNF451, MCM2, FBXW7, NEDD8, FBXL7, NFKBIA, ING4, MSX1, PML, MAP3K3, IQGAP2, WRAP73, MSX2, CEP120, PSMC3IP, NFATC4, APBA3, OSBP, RAE1, PDLIM7, SMURF1,
GAB2, SH3PXD2A, MTPN, NFIC, ZNF35, MYOD1, SMAD7, DOCK4, RBMXL2, FRYL, ITK, APP, NCK1, RBM4B, MND1, BTK, YWHAG, TRA2B, AURKA, RNF111, PCBP3, TTC3, MAFK, NOX5, BATF,
MAPK14, TLE2, NEK1, BMPR2, BMX, HOXC6, FBXL12, RIGI, ATM, APAF1, EPHB4, FANCG, SUZ12, NOC4L, MSC, ZNF407, TWIST2, RGS3, TTK, CCIN, COPS2, PRPF4, CDK11A, FOXO1, ZEB2,
ADAR, TBC1D9B, THRA, SNRNP70, KDM6A, DARS1, IFIH1, PTPN4, CLTC, PLCD1, INPP5B, ELMO2, PIK3CA, DDX17, REPIN1, RANGAP1, RECQL4, ESRRB, SMG1, BRCA1, PRPF40A, OSBPL3, STAP1, CPNE7, SORBS3,
SCMH1, NR4A2, PRDM16, RNPS1, TOGARAM1, PLEKHJ1, ATF3, BCL11B, ANKHD1, DNMT3A, AAAS, SKIC8, HELZ2, ZNF140, IGF2BP2, DAB2, HERC1, POU5F1, DDX55, TFEC, SH3GLB2, DDX46, RBM42, G3BP2, ASB10,
H1-1, NEDD4L, ETV5, AFAP1, SDF4, ASB2, WDR62, PSD3, KCTD5, YY1, KDR, ZBP1, EIF5A, FOXO3, ZNF410, BSPRY, DHX58, RALGPS2, TEP1, ZBTB7A, TLE1, FBXO27, ARMC9, DNM2, ZNF331,
UTP15, AMFR, KLF11, CDT1, NAE1, DDX27, ANK3, HES6, RABGAP1, SMAD4, CSNK1A1, MAPKAPK3, UTRN, BAIAP2L1, BAZ1B, TCERG1, MAP2K1, TNRC6B, E2F8, KANK1, ASMTL, PLXND1, TGIF2, ZNF92, PIK3R3,
PRKCZ, SMARCA5, ZNF2, NCBP1, PUF60, SKAP2, TIAL1, PSMC6, UBE2D3, PBX1, RECQL5, MAFF, PAK4, PLS3, NTRK3, SH2D1B, HDX, PPID, BRD3, IGF2BP1, CORO1A, PTPN6, CORO7, NR1H3, PUM1,
ARMC1, RNF41, ARMC6, AP2B1, REPS1, MSL2, MICU1, DOCK11, BIN1, TRPS1, FBXL18, CAPSL, HOXA7, DTX2, ZNF165, POGZ, GAPDHS, LCP2, PIAS4, CDC16, JUP, ITSN1, ANKRD39, BRAF, CSTF1,
SCYL2, LIMS2, GPANK1, HIF1A, TRIM6, ATXN7, RACK1, NTPCR, PHLDA3, KMT2E, RARB, L3MBTL4, CDC7, DHX37, CAMK2A, WAPL, FBXO24, ATF1, UGDH, PCGF2, CSNK1D, FYCO1, CELF4, KLHL15, ZSCAN18,
TSSK2, TRIM32, NOTCH4, NKX3-2, PLA2G4D, CDK13, SAMD4A, ZNF274, SETD2, C1orf87, ZBTB32, SYT7, CHD9, CSE1L, MYBL1, AR, TLX2, EPAS1, FEM1C, NR1H2, DAPK3, WDR26, IRS2, MEF2D, ORC4,
IKZF1, TPGS2, GAB1, CBX5, MAP2K3, KPNA2, RBM26, EIF3C, BAIAP2, TRIM29, SORBS1, FBXW8, MYO1F, CBX6, MAPK1, PLAG1, TRIM59, CDKN2A, DDRGK1, TLK1, CREBBP, CUL5, PKNOX1, G6PD, ABR,
MXD1, CSNK2A1, CDK4, AJUBA, FBXW4, KLF8, FERMT2, MAGI2, PARP10, ZNF638, ZNF219, NABP2, TRIM21, KCTD2, EED, STAT3, CTBP1, MEOX1, MAP2K4, SF3B4, DCAF6, EXOSC1, NR3C2, PIN1, SLC25A13,
ZNF217, STAT4, PLEKHA7, STK3, PPARG, GNB1, MKNK2, NAPG, XRCC4, ARIH2, APBA2, NUP214, TBL1X, KLF4, PRKG1, ISG15, ZNF771, ARHGAP5, APPBP2, WDFY1, FASN, RYBP, MCM6, DDX6, SH3KBP1,
VAT1, FMR1, TEK, HIVEP3, GTF3C3, TP73, EGR1, ZBTB18, RPS11, PHC2, LIG4, METAP2, AURKB, RAD54L2, SH2D2A, TTC28, CIAO1, RLIM, SFN, ING5, LPXN, DAXX, TFDP2, RIMS4, AEBP2,
DDX5, TBL1XR1, SP2, UBASH3B, XPO7, YES1, RFX3, USF1, ARHGAP32, PALB2, SHC3, LARP1B, TRIM44, ING3, CTCFL, HNRNPA2B1, RIOK1, SSBP1, REPS2, PIK3R2, DUSP8, NR3C1, FGFR2, HOMER3, RUSC1,
SMNDC1, UBE2I, CDK6, TBP, PDPK1, COPG2, ZBTB46, EPB41, PDGFRB, SRF, MKRN1, CASKIN1, CRYZL1, LIG3, RBMY1F, ASPH, SNRPC, CSNK2A2, RIOK2, HNRNPA0, CDK18, RILP, ACLY, CASP8AP2, ALS2,
REST, ZBTB16, KCND3, TFEB, RYK, SNAI2, NR2E1, IFRD1, AIP, FXR2, FXR1, PGR, STK16, SYNCRIP, FHOD1, PAXIP1, GPRASP3, ZNF106, TRIM63, TNS1, IFRD2, SAMD4B, HERPUD1, RXRG, MPP1,
WBP4, HOXC11, KCNA4, PRKN, FOXP1, SYK, NR1H4, L3MBTL1, TERF1, ABCD3, NUP133, WASL, CREB5, POU1F1, SREBF1, PDCD11, S100A4, DMTF1, HP1BP3, ZNF322, VASP, MOK, CDK1, PPFIBP1, RASSF5,
BLM, ORC1, ZNF383, ZNF197, RBPMS, RBMY1A1, ACAD11, WIPI1, RUNX2, FARSA, SUMO4, EIPR1, CDKN2B, FBXO44, DNAAF4, PLEKHF2, SETDB1, PSMD10, ZNF385A, PPP2R5C, FUBP3, MTHFSD, SNRK, SHKBP1, RAD18,
RBX1, MAPK8IP2, ING1, COP1, TLE4, PHLDA1, AMPH, MAPK3, PLCL2, MAK, JADE1, KATNA1, MCM7, ERBB2, SUMO2, KDM5A, DDX24, STAT5A, GLUD2, CLK2, ZFC3H1, TNK2, LRSAM1, NHLRC1, DDX3Y,
RAD54B, ASB4, STIP1, HSF4, PPP2R2B, SYDE2, EN1, MAPKAPK5, ZNF107, SEH1L, GAPDH, ELAVL1, TNPO3, BTBD1, ESR2, DCAF13, TTC5, PLCG1, DHX30, RBM4, DCXR, ELF1, EIF4A2, DUSP9, WDR45,
HDLBP, SUV39H1, SNRPA, CEP70, WDR70, APBB3, LONP1, NTRK1, NR2E3, NR5A1, STK35, MARCHF6, MLXIP, PPP2R2C, AMBRA1, ETS2, INPP5D, CPSF7, MCM3AP, SMARCD3, CAPN2, PSME4, APPL1, ETV3, CREB1,
ARHGAP17, GNB2, PRKD2, STK25, EHMT2, IKBKB, ZFYVE27, HOMER2, SMARCC1, DIABLO, MTHFD1L, PES1, SLMAP, HMBOX1, TRAF2, MAP3K1, CLASP1, RBM14, SAE1, STIM1, FGD6, PDCD6, SLC4A1AP, RNF168, ACIN1,
CRNKL1, PTBP1, UHRF1, CCDC33, RNF187, RANBP3, RNGTT, SMN1, RASGRP2, FOXG1, STRN, TIGD1, TRIM68, RBM27, JDP2, STK33, LPP, DLG1, MAP3K13, STK38, ELAVL3, TTI2, CDK17, RNF2, UBA2,
ZHX1, PTPN3, PRMT3, WWP2, IRF1, SYT17, CLK3, RIPK2, PAK1, RCN3, UVRAG, IPO11, HNRNPA1, CBX2, AFAP1L1, KAT2A, RNF138, SGK3, SHC4, S100A11, RGPD8, GTF2F2, CHUK, RFFL, PHF12,
DDX4, BLVRA, RNASEL, USP24, EIF3K, CSK, FBXO42, RFC5, DCAF7, MTMR4, CIRBP, MAPK6, KLHL5, CREB3L2, RTKN2, CUL4B, GTF2E1, WRN, FKBP8, HIPK1, SP4, ABCC1, FOSL2, CDK7, RASA3,
RIOK3, MLLT10, LLGL1, ZNF226, DDX39B, SPINT2, ISL1, DHX36, KAT8, IPO7, H1-4, RREB1, WDHD1, TESK1, DICER1, DECR2, CAMK2G, BUB1B, TNIK, PACSIN1, IRF5, TAOK2, TEX10, TERF2IP, RNF11,
LIMD1, AKAP1, SUCLG1, SEMA3A, HOXC8, TFPI, NUP43, DYRK2, KAT7, UHRF2, ZNF174, SIRT2, PBK, ELF5, TCF3, RSPH14, SF1, BPTF, ITCH, TDRD3, H1-10, LMCD1, KLF16, GALE, SRP68,
HMGB1, ZNF496, HGH1, CTR9, PRRX1, SUMO1, ITSN2, AP5Z1, HHEX, ZNF141, POLR2H, RFC4, MYCBP2, NFKB1, UTP4, P3H1, DYNC1H1, SH3GLB1, CDKL3, ABL2, GPSM2, PPP1R13L, TRIB2, REV1, SUGT1,
CRIP2, CDK3, RSF1, PRKDC, HADH, CBX4, DNM1, STK4, BMPR1A, TBL3, UPF2, WAC, MAPK8IP3, EHMT1, RNF40, DHX9, RAVER1, SMAD1, PHF6, SNCAIP, FOXI1, H6PD, AKAP17A, POU2F2, HGS,
RGL2, ZNF184, ZNF23, KHDRBS1, PPP2R3B, PTGR3, IBTK, RCBTB1, TRIM33, DYNC1I1, CHD7, ZNF280C, TOR4A, SOS1, ZNF148, IFIT3, FOXD4L6, GRAP2, ZFHX2, MAST3, MELK, RAF1, NR1I3, IVNS1ABP, EFCAB6,
PSMC3, IFI16, ERBB4, STAC, NF2, MAP3K4, UNC45A, HOXA1, PPFIA2, RGS7, SASH1, NOXA1, ZBTB14, LCK, HELQ, DDX54, TSC2, IPO8, RBBP5, TRMT2A, ATAD2, PEX2, ZNF839, ZNF365, E2F6,
UBE2D1, PAK1IP1, TRIM37, PPARD, PIK3R1, DARS2, FKBPL, NUCB1, GTF3C2, ZCCHC17, CCAR1, PRDM2, MYL9, MSL3, MACF1, HIC1, CEP170B, COPB1, PBRM1, NRL, APBA1, SMARCA4, RPS24, FOXA1, ZNF483,
CEBPZ, FOXK1, EDRF1, AKT1, ESRRA, NEK6, NSDHL, NCOA3, WDR43, DLG5, MYC, ZAP70, S100A8, TESK2, MATK, STRN4, ERG, LDLRAP1, HNF4A, RIMS2, CLOCK, FBXO2, NCKIPSD, TJP2, VRK2,
ARHGAP21, ARMC8, GSK3A, KRR1, ABCF1, IRAK1, FBXO6, PDGFRA, ZKSCAN1, KLF3, DAPK1, GATA2, SIK1, FYN, MINK1, NIM1K, CABP1, ZFYVE16, MEIS2, HSD17B10, LDHC, PPP5C, WT1, ELK3, RFC3,
NOS1AP, SYNJ2, RPA1, KPNA1, SAFB, CUL7, BHLHE41, RECQL, FOXJ2, RBMX, MCFD2, ELAVL4, KAT6A, SATB1, CHD1L, RAVER2, SMARCD1, ANKRD28, NOC2L, LARP4, ANKS1A, TYK2, LMX1B, JAK2, TP53,
RNF39, RNF14, SGK1, PUM3, BCL3, RPS6KB1, TTI1, PEG3, CEBPA, CBLB, S100A16, NFE2L1, PLK1, DDX19B, MDM4, HDAC6, KCTD13, LYST, MYO7A, RASGRF1, CEP170, S100A9, ACAD10, UBA52, MORF4L1,
FUBP1, SF3A3, SNX21, DYRK1A, SKAP1, BRD2, AKT2, ZNF639, KPNA4, YBX3, HADHA, DIDO1, USF2, EPHA3, ZBTB1, CERK, GSK3B, RNF128, MECOM, NCAPG, NEK9, PRKAA1, RIN1, UBQLN1, HNRNPH2,
TPPP, GPN1, KLF7, PLCG2, PIK3C2B, VCP, SNTB1, RBM17, SHANK3, CEBPG, PLEKHG2, RMND5B, NHEJ1, P4HA1, HSF2, RAB11FIP2, CAPNS2, RAD23B, KLF5, KAT5, FANCM, UBR3, ATF2, ARID1A, PPP2R5A,
ARPC1B, EIF4A1, STK38L, MAFB, ANAPC5, HLTF, CHEK2, CDK11B, TFCP2, EPS8L2, HIPK2, ZNF521, ZNF91, ZNF366, PRDM1, CDC27, DHX16, PLCB1, ADH1B, UBE2H, PLAGL2, MICALL2, ABCB7, DAB2IP, NPM3,
BLVRB, DTX3L, IRF7, PKP3, NEK2, ANKRA2, PLAGL1, PIK3C3, ZNF350, NR2F6, MLST8, USP13, PSMD3, DGKH, HRNR, S100P, DAW1, NCOR2, ZBTB7C, VPS41, COPG1, RASSF8, PRKCA, BMI1, USP8,
HNRNPDL, KPNB1, ANLN, FER, PRP4K, ESR1, DAB1, AHR, RACGAP1, SCAPER, OSBPL11, ANAPC7, DDX39A, HNRNPL, SIK2, RFX1, H1-2, PLEKHA5, CAMK2B, RNF32, PTBP3, EIF2A, IRF2, HUNK, FMNL3,
CXXC1, UBR2, ELK4, ALK, KDM2A, OSBPL1A, PPFIA1, NUCLEOLIN, MEF2A, HOXB1, TRIM8, MYL1, PQBP1, RIPK3, MARK4, DDX21, RPGRIP1, PDS5A, XPO1, RHOXF2, PPFIA3, UBB, TSSK6, MYCN, MYOG,
TMUB1, TOPORS, CTNNBL1, KLF13, ATP6V1H, PAX3, LIMK1, NUP153, ACTN4, STAP2, EIF3M, FRMD6, ZMIZ1, WDR1, RBAK, RNF130, RNF185, CELF2, DYRK1B, ANKIB1, EFHD2, RASA1, SYT1, CDC5L, SCAF4,
ABCB11, RPS6KA3, WWOX, HNRNPCL1, RBPJ, G3BP1, NXF3, UTP18, ZIC2, BTAF1, COPS4, MAPK10, LRRK1, CIT, SORBS2, PPARA, EIF3L, ZNF318, MEX3B, DUSP5, PABPC4, MDN1, RCHY1, KPNA6, ZNF622,
STK17B, REL, BCR, STAT5B, IFIT2, MZF1, ONECUT1, ETS1, MAP2K2, PSMC2, RBM15, ASCC3, UBE2M, SIRT7, PLCD4, TWIST1, CDK9, NFATC3, ZBTB20, PNKP, UBE2V1, MARCHF1, GFI1, ARHGEF5, DZIP1,
SRSF7, TSHZ2, TNPO1, E2F3, TLN1, BCAR3, PABPN1, E2F2, PXN, SH2D1A, HNRNPF, MIER1, PTPN11, DVL2, IPO5, CAPN1, BCORL1, EIF2AK2, TRIP12, PREX1, PWP1, ZHX2, NR5A2, PPARGC1A, ACTN1,
NCOA1, RBBP7, ZNF121, BCL11A, MKI67, DDB2, RPS6KA5, CHAF1B, DNAH5, DDX18, BCL2L1, FBXO34, DVL3, CBL, MYL5, RBFOX2, KDM6B, FMNL1, TRIM69, DDB1, GAPVD1, ZRANB2, CAMKK2, PEX5, SUMO3,
KDM5C, KPNA3, PAX8, CISH, BCL6, KALRN, MAPK11, SCAF11, RPS6KA1, SAFB2, CUL9, HSD17B4, GIT1, GIT2, CNKSR1, RBM28, SART3, ZNF224, ITGB1BP1, RFC1, MAP3K21, KIF1B, HIBADH, CYTH2, RBM33,
NUP50, XAB2, CDK5, ABCC6, MTA1, WWTR1, NCK2, RALBP1, STUB1, SP3, FKBP4, HIRA, MTOR, PSPC1, TTN, MOS, SRSF3, EPB41L4A, WDR6, NMT1, ABCA5, RAPGEF2, RNF167, LIMCH1, PEX6,
SRSF2, CUL1, DUSP10, RNF31, RMND5A, NEK11, DNM3, TRIB3, UBD, KCNA5, TAL1, UBQLN4, PPP1R16A, RCN2, ZNF668, NPLOC4, ACVR1, RAI14, DDIT3, APC, STAG2, SNTA1, ZNF354A, CAPNS1, CD2AP,
MAP3K2, HIVEP2, EIF3B, PTK6, PRKCD, TAF7L, GNB5, ELF4, GRSF1, SMARCD2, ASAP2, GPATCH8, NAPA, MAGI1, CDK8, ARHGAP9, MTA2, TRIM55, ESRRG, LYN, DHX15, ZNF706, RPS6KA4, USP16, POT1,
JUNB, CSNK1G1, ARHGAP45, TAF2, WWC2, CILK1, LIMA1, ZNF329, SPOP, SKP2, SMYD2, YWHAB, SKP1, RWDD4, ANKZF1, SYT4, BIRC6, MLX, INSR, DBF4, MCM5, PARP4, PAX6, PJA1, PRKAA2,
SLC25A12, NUMB, PDS5B, SH3RF1, RANBP2, NUFIP1, RMDN3, PPFIBP2, NEB, RELA, EIF3A, CAMK1D, E2F4, ROCK2, SERAC1, FGFR3, AAK1, RAD23A, PCIF1, THOC6, MYO9A, GLYR1, SPEN, CUL2, UBQLN2,
KDM2B, ABLIM1, H1-6, MARK2, NECAB1, MYOF, SMAD5, ZSCAN21, RPS6KA2, ANKS1B, YWHAE, SIRT1, PLRG1, SP1, ABI1, PYGO1, GLUD1, GATA4, TRIM40, RING1, OGT, CELF1, EPHB2, NFKBIB, DEF6,
TFDP1, FHL2, GAN, FLI1, PSMD1, UBE2K, XRCC1, CHFR, NLK, SAV1, USP32, SCEL, UBE2E2, SLX4, HNRNPD, UBE2D2, GTF2H2, WDR88, CAND1, SRCAP, THAP11, MAST1, RADIL, CEBPB, MAPK15,
EIF2AK4, CREB3, CDK16, APBB1, CREBZF, RPA3, GRB14, NECAB3, MAP2K6, BCAR1, TEC, ING2, DUSP6, FERMT3, RCOR3, NIFK, KAT6B, MAPK9, KIN, AFAP1L2, FOXO4, TADA2B, TONSL, PTK2, E2F1,
FOXJ3, SREK1, BRD7, CDK2, BDH1, TOLLIP, KDM4A, ARHGAP29, NAA25, WDR82, DDX47, EPB41L5, SRPK1, UBE2A, RBBP4, OTX2, SH3RF2, PIM1, ZBTB2, MAST2, RBCK1, PPIL2, LMO7, USP22, ZHX3,
APPL2, ANKRD2, PHF20L1, EIF3I, CDKL1, ARID4B, TRAF3, ZMYND11, GRB7, POLR3F, GPRASP1, BACH2, EIF4A3, VRK1, TBX5, PHIP, HECW1, USP5, POU2F1, NXF2, PPP2R5E, EGFR, USP9Y, ADNP, MCF2,
CTTN, HOXA2, CHD4, KMT2D, TRIM25, NAT10, ZNF133, TAB2, CDYL, SIRT3, CTNNB1, ZBTB7B, SP140L, STAT6, TBC1D4, RCOR1, VPS37A, PSMD12, UBE4B, RGL1, BRSK2, MAX, HSH2D, YWHAZ, PSMD11,
FBXO38, DOCK9, NR1D1, STK39, WDR37, RANBP6, MAFG, GLIS2, SRSF9, ZNF579, STRN3, KSR2, ALYREF, ENOX1, RFC2, DECR1, FBXO4, SPTAN1, DMWD, SKI, FBXO9, RPS27A, RPL8, OXSR1, NFKB2,
PHGDH, RUVBL2, TOR2A, PKP1, RASAL2, SF3B1, OSBPL5, ARHGEF6, ATAT1, MAP3K12, AGAP1, ZMAT3, POGK, CENPB, CTCF, NUAK2, NR2C2, PPIL4, AIMP1, LIMS1, ZNF684, ACVR1B, HEATR1, WDR5, WDR77,
SGK2, DUSP16, TRA2A, CDC23, SFPQ, JAK3, SYMPK, APLP2, DDX50, MPRIP, GABPA, TNKS2, EZR, KLC2, MAP3K11, ARNT, TGFB1I1, MYO9B, PRKCQ, CHKA, HOXB13, PHLDB2, RPS6KA6, NAT8, PRKACA,
FES, EIF3E, NFE2L2, PYCR2, H1-3, SF3B6, SND1, TFE3, SHPRH, FHL3, CBX8, CHTF18, AP1G1, NPAS2, JUN, TP53RK, SCYL1, PPP2R3A, KLHL9, PRKD1, IGF2BP3, SPI1, KIF13B, NFKBIZ, TBX2,
EIF3G, PAK2, RBM8A, CDKN2C, NOTCH1, ANKRD45, MYL10, TRIM4, KMT2C, TNPO2, MAPKBP1, AP3D1, RBM7, MATR3, CSRP1, L3MBTL3, XIAP, ELK1, ELF2, DZIP1L, PTK2B, SRSF5, SMAD6, ZNF512B, SNRNP200,
CBLC, TSG101, RORC, PSMD5, MYL3, ILK, NCOR1, EBF4, FUS, SUPT6H, ZNF687, AKTIP, GATA1, SEMA6A, VAV2, ELP2, BAG1, EIF4G3, SASH3, MMS19, ERCC6, MPP3, RASSF4, ARHGEF40, SRSF6,
MSI2, NAV1, OSTF1, MAZ, SEC31B, DNAJC13, ZNF516, PACSIN3, SPEG, FKBP5, SH2D3A, MKNK1, INTS12, RNF141, RNF169, MCRS1, ZNF10, TRIML1, EPB41L3, MSN, TES, NIPBL, MST1R, ESRP2, LATS2,
KLC4, EIF2S1, GEMIN5, DIAPH1, RALYL, TOPBP1, SAMHD1, RAB11FIP1, FOXH1, ARAP1, FBXO7, SHE, NXF1, NKD2, PAFAH1B1, BIRC7, WWP1, PIKFYVE, DIAPH2, HSD11B2, RNF5, BRD4, DLG4, FBXW9, MAPK7,
FBXO30, ZSCAN5A, HINFP, PPP2R5B, VAV1, RAD51, PRKCE, MYB, AASS, RUVBL1, RBM10, RPH3A, KCTD1, ZFR, ASAP1, AKAP13, SYVN1, SMARCC2, API5, RCVRN, PCBP2, BRWD1, ZNF568, WDR83, TIE1,
NSMCE2, TNS3, BACH1, ZNF281, PATZ1, MTREX, EDF1, NKX3-1, CKAP5, STN1, PARP1, DNAJC7, DDHD2, HAT1, NONO, HSF1, UBE2J1, MAP3K7, SPR, CDKL2, TSHZ1, APC2, RNF181, SUV39H2, BBS7,
SF3B3, SMAD2, KLC1, WAS, PTPN14, SCAP, ZNF574, TBCK, HPGD, SRI, YBX1, CDC6, ECT2, WNK1, TAF1C, EIF5, ZNF22, PKP2, CBX3, ATP5F1B, KDM1A, ACBD6, SMURF2, DHX8, PLEKHO2,
TAP2, ZRSR2, DDX20, TRIM2, ZNF8, SMARCAL1, PPP2R1A, TBCD, RBM48, RIF1, STAM, ZFYVE9, RTKN, UBE2S, VDR, MDH1, ZBTB17, YWHAQ, PHF1, SKIL, MYL12A, SRSF8, IRF2BP1, PPP1R12A, PSMC4,
FBH1, CDC20, SOCS6, HOXB7, MUL1, SPAG9, IPO13, FOS, NFX1, ATAD3B, ZNF221, EIF1AX, ANKRD50, TRIM27, IPO9, AURKC, SRSF1, FAM13B, ATF6, TIAM1, CTNND1, DOK3, U2AF1, CSTF2, CLIP4,
TRIM5, NPM1, DLG3, NCOA2, ZNF346, RIPOR2, HES1, GATA3, TRPV5, HAND2, BRAT1, ERF, NFATC2, RPS23, FAU, FGR, DLX1, UTP20, LRRK2, CFAP43, PA2G4, EIF4G1, CRACR2B, GPS1, SF3A1,
EWSR1, NMT2, SAMSN1, POLR2G, H1-0, NMI, YWHAH, TAF5L, GRK2, ATG7, RBPJL, RICTOR, MEX3C, STAT2, SNIP1, COPA, RALGPS1, ZNF24, NR4A3, MIER3, SHB, PABPC3, IKZF4, DGCR8, ARHGEF10L,
ZNF343, XPA, PPP4R3B, S100A6, UBE2Z, PPP3R1, EVL, AP1G2, MAP3K14, RXRA, DUSP7, RWDD2B, NTRK2, APTX, XPOT, TBK1, SOCS1, CTTNBP2, FMNL2, TTC27, NUAK1, SH3RF3, AP2A1, TRIM74, RBMS2,
LARP7, MSI1, FGFR4, SH3GL2, PPP2R2A, EPHA2, ABL1, CAMKV, KHSRP, ARNT2, DCAF1, TARDBP, NEK10, PABPC1, FOSL1, IRF3, EIF2B5, IFIT5, FBXL2, GCN1, ZEB1, PPP1R12B, MDC1, NEDD9, DYRK3,
HEATR3, KEAP1, ZNF382, CNOT9, IRS4, JUND, ASCC1, VAV3, HIPK3, DHRSX, HNRNPAB, TSSK3, MAP3K20, ARHGEF7, ADAP1, MAP4K4, ANKRD44, CFTR, PRKCG, MICALL1, DDX10, DMC1, CHEK1, IGF1R, RIMS1,
ZNF326, MTA3, RBM41, ANKS4B, BLNK, TCF20, RPTOR, MYL6, CEBPD, IFIT1, CDKN2D, TRIM24, PRICKLE2, SRSF4, KMT2B, WDR48, MITF, ZNF740, PSMD6, NCAPD3, KIFAP3, HNRNPK, BAG3, PSMC1, ARMC7,
PROP1, AFG3L2, MEX3D, MAPK12, RBM39, ARFGEF1, HNRNPR, ZNF773, IPO4, XPO5, TRIM62, ARHGEF2, LARP1, CDC42BPG, CTDP1, FBXO21, PTK7, BCL2L11, MKRN3, ABCF2, CALU, CHD8, IQGAP1, ZNF711, AP1B1,
DDX23, WDR89, LMO4, NKX2-5, PRDM4, ZNF74, RBM23, POLDIP2, MIDEAS, MTHFD1, SSB, RBM12B, KCTD17, RIC8A, MLLT6, TOMM70, SKIC2, HNRNPA3, TAOK3, ZNF423, HNRNPH1, ARHGEF3, ULK1, COPB2, RASSF6,
DDX43, SYT6, PAK6, ASB9, CSNK1E, HNRNPH3, NR2C1, KIF1C, MIF4GD, DIAPH3, UPF3A, FGFR1, PIAS3, TFAP4, ACTN2, RAD17, ENAH, IRF4, TRAIP, CACNB1, SMARCAD1, EPB41L1, FBXO11, DOCK2, FOXL2,
MYL6B, MARK1, PSMD2, S100A10, NELFE, RCN1, BTBD2, COPE, SRGAP1, LCOR, TRIM39, RPAP3, TSHZ3, ELOB, CYTH3, FBXO25, SPG7, CDK20, RERE, MYBBP1A, GTF2F1, UBE2E1, NR0B1, AMBP, TGFBR1,
SH3GL1, LDHA, MAP2K7, CBLL1, ARHGAP11A, ZNF280D, ESYT1, SMAD3, NSD2, HTT, PKN1, ADAP2, ZNF800, FOXS1, MAT2B, WDR18, RXRB, GZF1, GRK5, CDK12, POTEE, MDH2, PDLIM4, KARS1, SF3A2,
NUMBL, SPDEF, SEC31A, DGKA, TRAF6, PPP1R8, TRIP6, RNF20, BIRC2, HPCA, TP53BP1, PPP2R5D, PDLIM5, HOXA5, ZMYND8, SMAD9, BUB3, KDM4C, ZNF746, CDC25A, ZSCAN16, PRPF19, RASAL3, PRAM1, RGPD4,
UBE2D4, NKX2-3, NF1, AIRE, RNF8, U2SURP, SRGAP2, ANKLE2, FHL1, GRB2, RBM15B, EIF4G2, ANK2, MNDA, RASGRP3, VAT1L, IRS1, INPPL1, PROX1, JAK1, KCNIP4, HELLS, MCTP2, RAD51C, CPNE1,
CRX, PRPF6, DEPTOR, FBXW11, MAPKAPK2, CASZ1, SOCS7, SREBF2, EPHA5, RPA2, RASSF3, SH2B1, KDM5B, TAF1, PPP2R1B, PHF3, MET, NIN, NUCB2, ZNF420, LDHB, PLA2G4A, SGMS1, TBX21, ARID2,
KAT2B, ZFP91, SIRT6, BCL2L2, ULK4, MID1, UBR1, TGIF1, NINL, LIN28A, GAK, PHOX2A, CSNK1A1L, FN3KRP, MAPK13, ARAF, RPS28, IKZF3, APBB2, CDC42BPB, KCTD15, RPL23A, UBE2L3, LARP6, TCF4,
SNAI1, RNF34, SIM2, STK26, TRIM41, SGTA, NR2F1, SPAG6, DLX2, ARHGEF17, BTRC, VAC14, CDC25B, COPS3, FLT1, PHKG2, SRPK2, LEMD3, STRAP, WIZ, USP49, WDR33, MYO1E, BRD8, CLASP2,
KCTD18, KLF12, DVL1, MAP3K10, RARG, TAOK1, ZFPM2, MNT, TBC1D1, BATF3, ZCCHC14, BMAL1, NAIP, IKBKE, UBE2G1, RNF6, CHD2, EP400, SEC13, MAP2K5, S100B, MTF2, MIS18BP1, MAFA, DNAAF5,
DLG2, FARSB, ZNF675, RAB11FIP5, KLF9, LONRF1, BLK, TBL2, ZNF362, DCLK1, HNRNPC, UBE2C, NKX2-1, RDH13, BIRC3, RBM25, ERCC3, PIK3R4, PDCD4, U2AF2, NBN, KRIT1, BOP1, RNF183, FOSB,
EDC4, DDR1, NFIX, CWC22, SPIB, DUSP12, EEF2K, ZBTB3, RNF115, THOC3, NEDD4, MCM4, PIK3C2A, TLE3, MGA, GLS, CAMK1, IKZF2, GTF2H2C, CAMKK1, WEE1, TAF15, CDC40, S100A1, TAF3,
SMARCA2, NR1D2, ZNF462, AXL, GTF2E2, MAPK8IP1, ANK1, BIRC8, NAA80, SH2D3C, EIF4B, ASB6, POLL, NR4A1, CDK14, HUWE1, AFDN, CTBP2, ZDHHC17, HOPX, WDR45B, ANKRD26, RALY, CHD5, SNRNP35,
PHF20, BARD1, ZFHX3, CORO1C, TNK1, ROR1, PHLDB3, ATF4, EMX1, PGD, PIK3CB, ATG16L1, CUL3, DST, NFIB, RUNX3, PSMC5, RARA, ZNF33B, KIF1A, SRBD1, NOVA1, USP39, CRKL, CHD1,
ETV6, KHDRBS2, AGAP3, SOWAHC, DHRS7B, MEF2C, NCBP3, KLF6, ZYX, KCNB1, ZNF581, ZNF317, NFATC1, PRKCB, TAF5, EP300, DDX3X, STK24, H1-5, TGFBR2, CIP2A, BARX2, TEX2, CSNK1G2, CPSF6,
PHF8, ARID4A, AP2A2, ARMCX3, NR1I2, UBA1, RPS3, DCAF8, KCNC3, NR2F2, FRS2, BCL2, MED16, DAZAP1, TRIM47, SRSF10, S100A2, RPA4, MARCHF3, TRIM46, RIPK1, RBM5, NFE2, PPP2R2D, CTNND2,
SIRT5, FOXP2, SH3BP4, ARHGAP24, KLHL29, KLHL32, ZNF160, TRIM28, RNF19A, KLHL38, RANBP1, NOC3L, MAP3K5, BRIP1, KHDRBS3, TNS4, PEX1, TCF12, UBE2E3, DDX42, PKMYT1, BAZ1A, CTIF, HSPBP1, ZFYVE1,
BAG6, HNF1A, HECW2, TRMT1L, RWDD3, TP63, UBL4A, CUL4A, PAX2, TANC2, ZFP57, ETNK2, CHD3, KLC3, WDR3, GRB10, PCBP1, HOXA9, WDCP, NSD1, GATAD2A, TRIM16, RNF146, DAPK2, ZMAT4,
MNAT1, PPP1R12C, DDX1, KCTD12, UBE2T, PRKCI, RASSF2, PAN2, MAPK8, STK11, CDC34, SPTBN1, RFWD3, HIC2, NR0B2, AKAP8, NCAPG2, MARK3, CRK, RDX, ZNF83, ZBTB33, INO80, ZNF207, ZNF592,
RNPC3, THRB, QKI, FANCL, SHC1, EFS, ZFX, RIN3, DMD, SRPK3, DNMT3B, GRWD1, USP9X, KIDINS220, SYNGAP1, NAT14, IQGAP3, BRAP, EPB41L2, RASSF1, GATA6, NLE1, HNRNPM
